protein methylesterase activity
Arabidopsis thaliana, Gene Ontology annotations

Catalysis of the reaction: protein amino acid methyl ester + H2O = protein amino acid + methanol.

Identifier: GO:0051723
Synonyms: protein carboxylic ester hydrolase activity
Parent terms: is a carboxylic ester hydrolase activity; is a catalytic activity, acting on a protein
Child terms with annotated genes: prenylcysteine methylesterase activity (3)
Aspect: molecular function
Evidence codes: IBA biological aspect of ancestor; IDA direct assay; IEA electronic annotation

Genes annotated directly (3):
- AT4G10050 (esterase/lipase/thioesterase family protein): enables, IEA
- PME1: enables, IDA PMID:28741704; IBA
- ATPMEPCRC (pectinesterase family protein): enables, IBA

Further genes annotated to more specific terms (3):
ICME-LIKE1, ICME-LIKE2, PCME
